Organism: Rattus norvegicus
Source: Gene Ontology annotations
Aspect: biological process
Evidence codes: IBA biological aspect of ancestor; IEA electronic annotation; ISO sequence orthology; ISS sequence or structural similarity

Genes annotated directly (12):
- Arhgef10l (Rho guanine nucleotide exchange factor 10 like): involved in, IBA; IEA; ISO
- Armc5 (armadillo repeat containing 5): acts upstream of or within, ISO
- Eif2a (eukaryotic translation initiation factor 2A): acts upstream of or within, ISO
- Eif2ak3 (eukaryotic translation initiation factor 2 alpha kinase 3): acts upstream of or within, ISO
- Erlin1 (ER lipid raft associated 1): involved in, IBA; IEA; ISO
- Erlin2 (ER lipid raft associated 2): involved in, IBA; IEA; ISO
- Insig1 (insulin induced gene 1): involved in, IBA; ISO
- Insig2 (insulin induced gene 2): involved in, ISS; IBA; IEA; ISO
- LOC120102490 (insulin-induced gene 1 protein-like): involved in, IBA
- Scap (SREBF chaperone): involved in, IEA; ISS; IBA; ISO
- Srebf1 (sterol regulatory element binding transcription factor 1): involved in, IEA; ISO
- Srebf2 (sterol regulatory element binding transcription factor 2): involved in, ISO

GO term: SREBP signaling pathway
The series of molecular signals from the endoplasmic reticulum to the nucleus generated as a consequence of decreased levels of one or more sterols (and in some yeast, changes in oxygen levels) and which proceeds through activation of a sterol response element binding transcription factor (SREBP) to result in up-regulation of target gene transcription.
Identifier: GO:0032933
Synonyms: endoplasmic reticulum to nucleus sterol response pathway; endoplasmic reticulum-nuclear sterol response pathway; ER to nucleus sterol response pathway; ER-nuclear sterol response pathway; positive regulation of sterol regulatory element binding protein target gene transcription; positive regulation of sterol regulatory element binding protein target gene transcription involved in sterol depletion response
Parent terms: is a ER-nucleus signaling pathway; is a cellular response to sterol depletion
